negative regulation of mRNA polyadenylation (GO:1900364)
Homo sapiens, miEAA, GO Annotations indirect mature

microRNAs (6):
- hsa-miR-374b-3p
- hsa-miR-4274
- hsa-miR-4519
- hsa-miR-4524a-5p
- hsa-miR-4524b-5p
- hsa-miR-769-5p
